GO term: negative regulation of activated T cell proliferation
Species: Mus musculus
Database: Gene Ontology annotations
Description: Any process that stops, prevents or reduces the rate or extent of activated T cell proliferation.
Identifier: GO:0046007
Synonyms: down regulation of activated T cell proliferation; down-regulation of activated T cell proliferation; downregulation of activated T cell proliferation; negative regulation of activated T lymphocyte proliferation; negative regulation of activated T-cell proliferation; negative regulation of activated T-lymphocyte proliferation
Parent terms: is a negative regulation of T cell proliferation; is a regulation of activated T cell proliferation
Regulates: negatively regulates activated T cell proliferation
Aspect: biological process
Evidence codes: IDA direct assay; IEA electronic annotation; IMP mutant phenotype; ISO sequence orthology

Genes annotated directly (13):
- Casp3 (caspase 3): acts upstream of or within, IMP PMID:12970760
- Pdcd1lg2 (programmed cell death 1 ligand 2): involved in, IEA; ISO
- Prnp (prion protein): involved in, IMP PMID:20145049
- Rc3h1 (RING CCCH (C3H) domains 1): involved in, IMP PMID:18172933
- Lrrc32 (leucine rich repeat containing 32): acts upstream of or within, IDA PMID:18628982
- Arg1 (arginase, liver): involved in, IMP PMID:19360123
- Btn2a2 (butyrophilin, subfamily 2, member A2): acts upstream of or within, IDA PMID:23589618 | involved in, IDA PMID:20208008
- Laptm5 (lysosomal-associated protein transmembrane 5): involved in, IMP (occurs in spleen) PMID:18619870
- Prkar1a (protein kinase, cAMP dependent regulatory, type I, alpha): involved in, IEA; ISO
- Ido1 (indoleamine 2,3-dioxygenase 1): acts upstream of or within, IMP PMID:18077788
- Scrib (scribbled planar cell polarity): involved in, IMP PMID:18329370
- Crtam (cytotoxic and regulatory T cell molecule): involved in, IMP PMID:18329370
- Cd274 (CD274 antigen): involved in, IEA; ISO
